Meox2
Mus musculus, miEAA, miRTarBase mature

microRNAs (5):
mmu-miR-206-3p mmu-miR-130a-3p mmu-miR-130b-3p mmu-miR-721 mmu-miR-1a-3p
